Organism: Homo sapiens
Source: miEAA, miRTarBase mature

microRNAs (5):
- hsa-miR-1-3p
- hsa-miR-376b-3p
- hsa-miR-376a-3p
- hsa-miR-3065-3p
- hsa-miR-335-3p

microRNA set: RIMS2
